Gene set: TG(18:1(11Z)/14:1(9Z)/20:4(5Z,8Z,11Z,14Z))
Species: Homo sapiens
Database: Harmonizome dataset HMDB Metabolites of Enzymes
Link: http://www.hmdb.ca/metabolites/HMDB49229
Set type: metabolite
Association: protein-metabolite associations by manual literature curation
Measurement: association by literature curation

Genes (34):
APOA1 APOA4 APOA5 APOB APOC3 APOE CD36 CEL CES1 CETP CPT1A CPT1B CPT2 DGAT1 DGAT2 LIPA LIPC LIPE LIPF LIPG LPL MGLL MOGAT1 MOGAT2 MOGAT3
MTTP P4HB PLB1 PNLIP PNLIPRP1 PNLIPRP2 PNPLA3 PNPLA4 SLC27A1
